TG(20:4(5Z,8Z,11Z,14Z)/24:1(15Z)/22:5(7Z,10Z,13Z,16Z,19Z))
Homo sapiens, Harmonizome dataset HMDB Metabolites of Enzymes

Link: http://www.hmdb.ca/metabolites/HMDB54174
Set type: metabolite
Association: protein-metabolite associations by manual literature curation
Measurement: association by literature curation

Genes (34):
SLC27A1, CPT2, MOGAT3, APOC3, APOB, LIPG, PLB1, DGAT1, PNLIPRP1, LIPC, DGAT2, CEL, PNLIP, CPT1B, LIPF, CPT1A, LIPA, APOA5, CETP, APOA1, CD36, PNPLA4, LPL, MOGAT1, P4HB,
APOA4, PNLIPRP2, MTTP, MGLL, PNPLA3, CES1, APOE, LIPE, MOGAT2
